Organism: Homo sapiens
Source: Harmonizome dataset DISEASES Text-mining Gene-Disease Association Evidence Scores
Set type: disease
Association: gene-disease associations from automated text-mining of biomedical literature
Measurement: association by text-mining

Genes (30):
PPP6R1, CST1, RHOU, STATH, ARHGEF19, CA6, ALLC, CXCR1, RNPEP, NCS1, DSC2, SKAP2, LHCGR, HES5, CEACAM8, ITGAM, SERPINB6, PPIA, CST3, CD79A, CSF2, ABO, SCN10A, MMD, REV1,
CD69, CR1, CCL3, ALB, LTF

Set: denture stomatitis
